# Myoclonic Epilepsy

Organism: Homo sapiens
Source: Harmonizome dataset DisGeNET Gene-Disease Associations
Set type: disease
Association: gene-disease associations curated from genetic association studies
Measurement: genetic association by data aggregation from genome-wide association and other genetic association studies

Genes (110):
- SACS (sacsin molecular chaperone)
- CARS2 (cysteinyl-tRNA synthetase 2, mitochondrial)
- CLN6 (CLN6 transmembrane ER protein)
- CPLX1 (complexin 1)
- EPM2A (EPM2A glucan phosphatase, laforin)
- PRKN (parkin RBR E3 ubiquitin protein ligase)
- POLG (DNA polymerase gamma, catalytic subunit)
- ARX (aristaless related homeobox)
- GOSR2 (golgi SNAP receptor complex member 2)
- HEXB (hexosaminidase subunit beta)
- EFHC1 (EF-hand domain containing 1)
- POMC (proopiomelanocortin)
- SPTAN1 (spectrin alpha, non-erythrocytic 1)
- INPP4A (inositol polyphosphate-4-phosphatase type I A)
- ARSA (arylsulfatase A)
- KCTD7 (potassium channel tetramerization domain containing 7)
- LMNA (lamin A/C)
- PRNP (prion protein (Kanno blood group))
- SERPINI1 (serpin family I member 1)
- PRDM8 (PR/SET domain 8)
- CSNK2B (casein kinase 2 beta)
- SYNGAP1 (synaptic Ras GTPase activating protein 1)
- SNRPN (small nuclear ribonucleoprotein polypeptide N)
- TBC1D24 (TBC1 domain family member 24)
- LMNB2 (lamin B2)
- PMP22 (peripheral myelin protein 22)
- MT-CO2 (mitochondrially encoded cytochrome c oxidase II)
- STMN1 (stathmin 1)
- CBLL2 (Cbl proto-oncogene like 2)
- CACNA1A (calcium voltage-gated channel subunit alpha1 A)
- PDE7B (phosphodiesterase 7B)
- NUS1 (NUS1 dehydrodolichyl diphosphate synthase subunit)
- SCN1A (sodium voltage-gated channel alpha subunit 1)
- ADGRV1 (adhesion G protein-coupled receptor V1)
- SLC1A6 (solute carrier family 1 member 6)
- NMBR (neuromedin B receptor)
- MT-ND6 (mitochondrially encoded NADH dehydrogenase 6)
- TCOF1 (treacle ribosome biogenesis factor 1)
- SCN2A (sodium voltage-gated channel alpha subunit 2)
- MPV17 (mitochondrial inner membrane protein MPV17)
- GABRA1 (gamma-aminobutyric acid type A receptor subunit alpha1)
- CST3 (cystatin C)
- EEF1A2 (eukaryotic translation elongation factor 1 alpha 2)
- COQ2 (coenzyme Q2, polyprenyltransferase)
- MT-ND5 (mitochondrially encoded NADH dehydrogenase 5)
- JRK (Jrk helix-turn-helix protein)
- SCN9A (sodium voltage-gated channel alpha subunit 9)
- CACNB4 (calcium voltage-gated channel auxiliary subunit beta 4)
- EFHC2 (EF-hand domain containing 2)
- COL6A2 (collagen type VI alpha 2 chain)
- PRICKLE1 (prickle planar cell polarity protein 1)
- TFF1 (trefoil factor 1)
- SNURF (SNRPN upstream open reading frame)
- KCNC1 (potassium voltage-gated channel subfamily C member 1)
- SLC6A1 (solute carrier family 6 member 1)
- MEF2C (myocyte enhancer factor 2C)
- GLRA1 (glycine receptor alpha 1)
- ATN1 (atrophin 1)
- FOXG1 (forkhead box G1)
- U2AF1 (U2 small nuclear RNA auxiliary factor 1)
- TSC1 (TSC complex subunit 1)
- ATXN2 (ataxin 2)
- NHLRC1 (NHL repeat containing E3 ubiquitin protein ligase 1)
- AP2M1 (adaptor related protein complex 2 subunit mu 1)
- RFX3 (regulatory factor X3)
- NDUFA1 (NADH:ubiquinone oxidoreductase subunit A1)
- STX1B (syntaxin 1B)
- GBA1 (glucosylceramidase beta 1)
- GSTT1 (glutathione S-transferase theta 1)
- SLC25A22 (solute carrier family 25 member 22)
- TRIT1 (tRNA isopentenyltransferase 1)
- GPR37L1 (G protein-coupled receptor 37 like 1)
- MUL1 (mitochondrial E3 ubiquitin protein ligase 1)
- DIRAS1 (DIRAS family GTPase 1)
- NEU1 (neuraminidase 1)
- CLCN2 (chloride voltage-gated channel 2)
- RAPGEF2 (Rap guanine nucleotide exchange factor 2)
- STXBP1 (syntaxin binding protein 1)
- NDUFV1 (NADH:ubiquinone oxidoreductase core subunit V1)
- LSM2 (LSM2 homolog, U6 small nuclear RNA and mRNA degradation associated)
- SNAP25 (synaptosome associated protein 25)
- LY6E (lymphocyte antigen 6 family member E)
- SMN2 (survival of motor neuron 2, centromeric)
- CERS1 (ceramide synthase 1)
- SETD1B (SET domain containing 1B, histone lysine methyltransferase)
- SMARCA2 (SWI/SNF related BAF chromatin remodeling complex subunit ATPase 2)
- SCARB2 (scavenger receptor class B member 2)
- SAMD12 (sterile alpha motif domain containing 12)
- SMN1 (survival of motor neuron 1, telomeric)
- PWP2 (PWP2 small subunit processome component)
- FOLR1 (folate receptor alpha)
- GLUD1 (glutamate dehydrogenase 1)
- MARCHF6 (membrane associated ring-CH-type finger 6)
- CDKL5 (cyclin dependent kinase like 5)
- GPR37 (G protein-coupled receptor 37)
- TK2 (thymidine kinase 2)
- KIF5A (kinesin family member 5A)
- TNRC6A (trinucleotide repeat containing adaptor 6A)
- CHD2 (chromodomain helicase DNA binding protein 2)
- SLC2A1 (solute carrier family 2 member 1)
- ASAH1 (N-acylsphingosine amidohydrolase 1)
- PIGW (phosphatidylinositol glycan anchor biosynthesis class W)
- AFG3L2 (AFG3 like matrix AAA peptidase subunit 2)
- SCN8A (sodium voltage-gated channel alpha subunit 8)
- GRIN2B (glutamate ionotropic receptor NMDA type subunit 2B)
- EMP1 (epithelial membrane protein 1)
- BSCL2 (BSCL2 lipid droplet biogenesis associated, seipin)
- BRD2 (bromodomain containing 2)
- KCNA2 (potassium voltage-gated channel subfamily A member 2)
- CSTB (cystatin B)

Link: https://www.disgenet.org/browser/0/1/0/C0751778
